Organism: Homo sapiens
Source: Gene Ontology annotations
Aspect: biological process
Evidence codes: IEA electronic annotation

Genes annotated directly (2):
- G6PD (glucose-6-phosphate dehydrogenase): involved in, IEA
- CYP1A1 (cytochrome P450 family 1 subfamily A member 1): involved in, IEA

Further genes annotated to more specific terms (1):
- CCNB1 (cyclin B1)

GO term: response to iron(III) ion
Any process that results in a change in state or activity of a cell or an organism (in terms of movement, secretion, enzyme production, gene expression, etc.) as a result of an iron(III) ion stimulus.
Identifier: GO:0010041
Synonyms: response to iron(III)
Parent terms: is a response to iron ion
Child terms with annotated genes: cellular response to iron(III) ion (1)
